Organism: Macaca mulatta
Source: Gene Ontology annotations
Aspect: molecular function
Evidence codes: IBA biological aspect of ancestor; IEA electronic annotation

Genes annotated directly (2):
- PRPF8 (pre-mRNA processing factor 8): enables, IEA
- EFTUD2 (elongation factor Tu GTP binding domain containing 2): enables, IBA

GO term: U5 snRNA binding
Binding to a U5 small nuclear RNA (U5 snRNA).
Identifier: GO:0030623
Parent terms: is a snRNA binding
